Organism: Homo sapiens
Source: Enrichr library lncHUB lncRNA Co-Expression
Set type: genes whose expression correlates most with the named gene across public RNA-seq samples
Resource: https://amp.pharm.mssm.edu/lnchub/

Genes (100):
ADAMTS20, APP, BCL11A, BCL11B, BEND5, BRD1, C12orf56, C1QTNF12, C22orf31, CBY2, CCDC144NL, CCDC3, CCDC8, CHRM4, CNTN4, COX6B2, CRIPTO, DIPK2A, DLK2, EYA1, EYA4, FANCE, FBN3, FOXC1, FOXN1,
FXR1, GARIN5B, GAS6, GJB7, GP1BB, GPC4, GREP1, H1-10, H2BW1, H2BW2, HOXA2, ILF3, INTU, IZUMO1R, JAG2, KREMEN2, KRI1, KRTAP5-10, KRTAP5-9, LRRC47, LSG1, LTB4R, LTBP3, MEIG1, MTMR1,
NCBP2, NECTIN1, NEO1, NFKB1, NKX2-4, NTF4, OR1G1, OR52L1, OR56A5, OR56B4, OR9K2, PAX1, PAX9, PDGFRL, PHEX, PLTP, PNMA8B, POU6F2, PPP1R1C, PPP2R3B, PRDM6, PRSS16, RBM46, RMP64, SCN4B,
SCPEP1, SEMA3F, SEPTIN5, SH3RF3, SIX1, SLC46A1, SLC46A2, SLCO6A1, SOHLH1, STOX1, SUPT3H, SYCE1, TBATA, TBX1, TCF24, TFDP3, TMEM237, TMEM275, TP63, TP73, TYK2, VWCE, XCL1, ZNF606, ZSCAN4

Set: LINC01249
